microRNA set: MGAT1
Species: Homo sapiens
Database: miEAA, NPInter precursor

microRNAs (2):
- hsa-mir-24-1
- hsa-mir-206
